RORA (RAR related orphan receptor A)
Homo sapiens, ChEA3 tissue library, osteoblast

Content: genes co-expressed with the factor in samples of this tissue

Co-expressed genes (300):
ACKR3, LGALS8, HMOX1, SLC5A3, C10orf90, ITPR1, NR1D1, MCHR1, ANGPTL4, NPTX1, IPMK, EGLN1, MXI1, GPR146, GFRA2, HSD3B7, MMP10, ZSWIM5, CDON, POFUT4, ABCB6, RGS20, NDRG1, SLC6A6, BMP6,
PPP1R3G, CNOT8, CA12, FAM13A, BNIP3L, KDM7A, ARL6, SLC2A3, NRXN2, KCTD9, UBL3, GBE1, RPSAP52, KDM3A, PTHLH, FEM1C, SNX9, RP11-491H9.4, ARRDC3, WNT9A, BTG1, ASPH, ALK, RASSF8, CAMKK1,
ADPRHL1, CREG2, RP11-61L23.2, SRD5A3, ERO1A, HK2, TREM1, ZNF395, DLK1, AGPAT4, COXFA4L2, VEGFA, OLFM1, RP11-14I17.1, SLC2A5, MGAT5, RNMT, SLC16A1, TENT5A, PFKFB3, EGLN3, FGL2, RHCG, ANPEP, CA9,
SLC35E4, RET, TIMP3, PMEPA1, DNAAF11, ISM2, SMOC1, IFNE, CD55, IGSF9B, NIM1K, FAM162A, PLIN2, DDIT4, SYT7, ENO2, ESM1, BMAL1, SLC2A13, ZBTB8OSP1, KRT33B, PLOD2, PRELP, ADGRL4, GPER1,
EFNA3, C2orf72, SLAMF9, FGF2, SLC6A8, B4GALT1, IL13RA2, IGLON5, AC005189.6, RP11-155G14.5, PPP1R14C, WFIKKN1, CRACR2B, PTPN22, DIO3, DLX4, OFD1P5Y, OR1J2, SPRY3, RP11-432I13.6, NTS, STK35, PPP1R3C, RP1-229K20.5, DLX3,
NT5E, SPINT4, SLC6A4, PITPNC1, INSIG2, BMP2, ZNF705D, LNX1, NR3C1, CH17-13I23.2, ALG1L2, SCGB2A1, CDK19, OR1J4, ENKUR, TPBGL, KISS1R, PTPRH, MMP19, LINC03040, CTB-60B18.17, GNRH1, ZP1, GFRA1, TEK,
IFNA1, ALKBH5, RAB40A, LCE3D, RP11-441M10.1, PCOLCE2, CD44, CRLF1, BNIP3, AGAP1, ATG9B, CFAP96, ERRFI1, CCNG2, SLC19A2, BPNT2, PNMA1, CFAP20DC, DNASE1L3, PTGS2, DHRS9, GALC, PNMA2, GPAT3, GLYATL2,
GRB14, CASKIN1, AC005357.1, PLAT, EIF4EP4, NMNAT2, SLC38A5, CHMP1B2P, SPON1, PDLIM1P2, CLDN14, ANKRD37, KCTD11, AC008264.4, CTB-60B18.15, DUSP6, P4HA1, HILPDA, PFKFB4, PGF, STAC2, MTND1P34, B3GNT4, SACK1H, AGFG1,
CCN5, ABCA13, CACNA1G, IL33, LNPK, RPL17P50, AQP10, RP11-278C7.2, S100B, TAF9B, MUC13, DCTN4, RPL35P6, MT3, EEF1A2, KRT18P56, FYN, EMP1, GPI, ATP1A3, SPAG4, PGK1, TCAF2P1, ESYT3, ASCL2,
ZC3H6, PDE4C, C12orf56, ARFGEF3, KCNMA1, MORF4L1P7, LLPHP1, RP11-686N4.1, TSPY2, DISP1, KDM4C, BICDL2, IGFBP3, KRR1, AC008694.3, RP11-1G11.2, STC1, LXN, ZDBF2, TUBA4A, RP11-474D14.2, COL22A1, KBTBD2, ACOT11, MAB21L2,
SCNN1B, CTAGE6, ANKRD12, SLC25A36, HLA-J, SDAD1P4, MTND2P19, KCNC4, CTB-60B18.6, GLYATL1, QRFP, RP11-304F15.5, FERMT3, MCF2L, F3, LBP, LHB, ACBD5, DEPP1, BICD1P1, PPP1R3E, RIMKLA, ALG9, RP11-561N12.5, HLA-G,
ADRA2B, APLN, PAM, KLF10, KCNA7, HIVEP2, SAMD8, BZW1, CCT6P4, CGB3, BHLHE40, CFAP44, FRMPD4, MFSD8, MIMS1, ZNF474, OR1Q1, CNNM4, IFNA13, RP11-313E19.1, GYS1, DDX59, PAICSP6, RBPJ, VKORC1
